Organism: Mus musculus
Source: miEAA, miRTarBase mature

microRNAs (1):
- mmu-miR-511-3p

microRNA set: Bcl10
